# Meckel syndrome 5

Organism: Mus musculus
Source: Alliance of Genome Resources disease annotations
Evidence codes: IEA electronic annotation

A Meckel syndrome that has material basis in an autosomal recessive mutation of the RPGRIP1L gene on chromosome 16q12.2.

Associated genes (1):
- Rpgrip1l (Rpgrip1-like): implicated via orthology, IEA based on RPGRIP1L (Hsa)

Identifier: DOID:0070119
Synonyms: Meckel-Gruber syndrome, type 5; Meckel syndrome type 5; MKS5
Parent terms: is a Meckel syndrome; is a polycystic kidney disease; is a Encephalocele
